# mir141

Organism: Homo sapiens
Source: Harmonizome dataset GeneRIF Biological Term Annotations
Set type: biological term
Association: gene-biological term associations from literature-supported statements describing functions of genes
Measurement: association by literature curation

Genes (34):
- KLK13 (kallikrein related peptidase 13)
- NR0B2 (nuclear receptor subfamily 0 group B member 2)
- HDAC2 (histone deacetylase 2)
- MIR7-1 (microRNA 7-1)
- PPARA (peroxisome proliferator activated receptor alpha)
- SP1 (Sp1 transcription factor)
- MIR29A (microRNA 29a)
- PHLPP1 (PH domain and leucine rich repeat protein phosphatase 1)
- MIR144 (microRNA 144)
- CDK4 (cyclin dependent kinase 4)
- KLK3 (kallikrein related peptidase 3)
- EIF4E (eukaryotic translation initiation factor 4E)
- MIR429 (microRNA 429)
- GEMIN2 (gem nuclear organelle associated protein 2)
- MIR200A (microRNA 200a)
- BPIFA1 (BPI fold containing family A member 1)
- TIAM1 (TIAM Rac1 associated GEF 1)
- KEAP1 (kelch like ECH associated protein 1)
- MIR200C (microRNA 200c)
- PLAG1 (PLAG1 zinc finger)
- PELP1 (proline, glutamate and leucine rich protein 1)
- CDKN2A (cyclin dependent kinase inhibitor 2A)
- KLK11 (kallikrein related peptidase 11)
- MIR146B (microRNA 146b)
- EPHA2 (EPH receptor A2)
- MIR221 (microRNA 221)
- DICER1 (dicer 1, ribonuclease III)
- ZEB2 (zinc finger E-box binding homeobox 2)
- MIR141 (microRNA 141)
- MIR21 (microRNA 21)
- E2F3 (E2F transcription factor 3)
- LIF (LIF interleukin 6 family cytokine)
- HDGF (heparin binding growth factor)
- PHLPP2 (PH domain and leucine rich repeat protein phosphatase 2)
